LRRC17 (Homo sapiens): relations recorded in MSigDB transcription factor motif sets

LRRC17 has its expression controlled by FOXA1; FOXO4; HNF4A; LEF1; NR3C1; VDR.